phosphorus metabolic process
Bos taurus, Gene Ontology annotations

The chemical reactions and pathways involving the nonmetallic element phosphorus or compounds that contain phosphorus.

Identifier: GO:0006793
Synonyms: phosphorus metabolism
Parent terms: is a metabolic process
Child terms with annotated genes: nucleoside triphosphate metabolic process (105); deoxyribonucleoside diphosphate biosynthetic process (2); deoxyribonucleoside diphosphate catabolic process (1); organophosphate metabolic process (654); diphosphate metabolic process (2)
Aspect: biological process
Further genes annotated only to more specific terms: 653
Evidence codes: IEA electronic annotation

Genes annotated directly (3):
- INPP4A (inositol polyphosphate-4-phosphatase type I A): involved in, IEA
- FIG4 (FIG4 phosphoinositide 5-phosphatase): involved in, IEA
- DGKE (diacylglycerol kinase epsilon): involved in, IEA
